# FRS2-mediated activation

Organism: Homo sapiens
Source: Enrichr library BioPlanet 2019
Set type: genes taking part in a curated pathway
Resource: https://tripod.nih.gov/bioplanet/

Genes (19):
BRAF, CDK1, CRK, FRS2, HRAS, KIDINS220, KRAS, MAP2K1, MAP2K2, MAPK1, MAPK3, NGF, NRAS, NTRK1, PLCG1, RAF1, RAP1A, RAPGEF1, YWHAB
